Signature: Colon_Craene05_185genes
Species: Homo sapiens
Database: GeneSigDB
Description: Supplementary Table 2a. Genes repressed by hSnail NOTE: Three clusters  involved in epithelial differentiation  metabolism  and signaling  were identified. Microarray expression ratios are presented for cells that were induced for 24 hours compared with noninduced cells
Tissue: Colon
Study organism: Human
Platform: Custom cDNA Array
Source paper: PMID 16024625, SuppTable2a1

Genes (126):
MB, EFCAB14, ZNF266, CYP2J2, MPI, CSRP1, PRKCD, CLIC1, EGFR, SERPINA1, PLOD2, PFKFB4, GRM2, OAS1, MVP, PKP2, PLXNB2, SCNN1A, KRT17, TOB1, ALDOC, PFKP, ANG, AKAP9, HOOK1,
KRT19, DHCR7, LDHA, SERPINB7, PTPRR, AREG, GBE1, GRB7, FBP2, P4HA1, IDI1, STAU2, GALE, CLDN4, GPI, FAAH, EGLN1, HMGCL, GAS6, ID2, RARRES2, P2RX1, CAPG, CDX2, CTSD,
DNM2, MVD, LDLR, BNIP3L, SYNGR2, GSN, TPD52, ABLIM1, HPCAL1, MSMO1, FDFT1, NDRG1, ERBB3, CLK3, SERPINB1, RRBP1, ITGA5, TRIM31, COPE, NFE2, KRT7, SULT2B1, MXI1, HMGCR, SLC27A2,
SQLE, RALGDS, EFNA1, KRT18, SCD, PGD, SDC4, DNAJB5, PIM1, SLC1A4, PCCA, HSD17B7, CYFIP2, LRP10, UCHL1, HK2, CRYL1, DNPEP, KRT20, MAPK3, KLF5, HEPH, KRT8, MVK, EGLN3,
CXCL5, FXYD3, KRT15, NHERF1, HPGD, STXBP2, CFTR, DUSP5, ST14, NHSL3, RAB25, SEMA3F, ELF3, SARDH, ICA1, BCKDK, HMGCS1, MLF2, MUC6, EMP1, NUP210, KLF4, BIRC3, PTPRA, ALDOA,
PLAUR
